potassium ion leak channel activity (GO:0022841)
Caenorhabditis elegans, WormEnrichr library GO Molecular Function 2018

Set type: genes annotated to a Gene Ontology molecular function

Genes (47):
- twk-3 (Potassium channel domain-containing protein)
- twk-16 (Potassium channel domain-containing protein)
- twk-30 (Fibronectin type-III domain-containing protein)
- twk-32 (Fibronectin type-III domain-containing protein)
- twk-4 (Potassium channel domain-containing protein)
- twk-7 (TWiK family of potassium channels protein 7)
- sup-9 (Two pore potassium channel protein sup-9)
- twk-23 (Potassium channel domain-containing protein)
- twk-45 (Potassium channel domain-containing protein)
- twk-22 (Potassium channel domain-containing protein)
- twk-17 (Potassium channel domain-containing protein)
- twk-5 (Potassium channel domain-containing protein)
- twk-2 (Potassium channel domain-containing protein)
- twk-42 (Potassium channel domain-containing protein)
- B0310.1 (uncharacterized protein)
- twk-20 (Two pore potassium channel protein sup-9)
- twk-37 (Potassium channel domain-containing protein)
- twk-18 (TWiK family of potassium channels protein 18)
- twk-26 (Potassium channel domain-containing protein)
- twk-39 (Potassium channel domain-containing protein)
- twk-35 (Potassium channel domain-containing protein)
- twk-24 (Potassium channel domain-containing protein)
- twk-14 (Potassium channel domain-containing protein)
- twk-47 (Potassium channel domain-containing protein)
- twk-36 (Potassium channel domain-containing protein)
- twk-40 (Potassium channel domain-containing protein)
- twk-8 (Potassium channel domain-containing protein)
- egl-23 (Potassium channel domain-containing protein)
- twk-48 (Potassium channel domain-containing protein)
- twk-1 (Potassium channel domain-containing protein)
- twk-21 (Potassium channel domain-containing protein)
- twk-49 (Potassium channel domain-containing protein)
- twk-33 (Potassium channel domain-containing protein)
- twk-29 (Potassium channel domain-containing protein)
- unc-58 (Potassium channel domain-containing protein;Uncoordinated protein 58)
- twk-28 (Potassium channel domain-containing protein)
- twk-46 (Two pore potassium channel protein sup-9)
- twk-13 (Potassium channel domain-containing protein)
- twk-34 (Potassium channel domain-containing protein)
- twk-12 (TWiK family of potassium channels protein 12)
- twk-9 (Potassium channel domain-containing protein;TWiK family of potassium channels protein 9)
- twk-10 (Potassium channel domain-containing protein)
- twk-11 (Potassium channel domain-containing protein)
- twk-25 (Potassium channel domain-containing protein)
- twk-43 (Potassium channel domain-containing protein)
- twk-44 (Potassium channel domain-containing protein)
- twk-31 (Potassium channel domain-containing protein)
